Organism: Nakaseomyces glabratus CBS 138
Source: Gene Ontology annotations
Aspect: cellular component
Evidence codes: IEA electronic annotation

Genes annotated directly (1):
- CAGL0E05720g: located in, IEA

GO term: meiotic spindle midzone
The area in the center of the meiotic spindle where the spindle microtubules from opposite poles overlap.
Identifier: GO:1990385
Parent terms: is a spindle midzone; part of meiotic spindle
